Relations of Homo sapiens RNF13 in MSigDB transcription factor motif sets, through Pathway Commons

RNF13 has its expression controlled by ELK1; FOXO4; MAFG; MYOD1; NFE2L1; NR3C1; REPIN1; REST; TCF3.